MAPK1/MAPK3 Signaling R-HSA-5684996
Homo sapiens, Enrichr library Reactome 2022

Set type: genes taking part in a curated pathway
Resource: https://reactome.org/download-data

Genes (277):
PSMD11, FGF23, SPTBN2, TYK2, IL3, CAMK2G, HBEGF, JAK3, NRG4, PSMB4, KSR2, CSF2RB, PSMD2, SOS1, PSMD6, RAPGEF2, PAQR3, PRKG2, NRAS, PSMC6, PEBP1, PSME3, NRG3, CALM1, PSMD7,
TLN1, RGL2, SPTA1, PSMC1, FGF1, GRIN2D, MAP3K11, GOLGA7, SHC2, CSK, PSMA4, PPP2R5D, CAMK2A, PSMB7, IL5, FLT3LG, PEA15, PSMA7, PDGFA, FGF20, PSMB8, ARAF, RASGRF2, RASGEF1A, IL2RG,
FGF5, MAP2K2, MAP2K1, VCL, RBX1, TEK, FGF18, PSMD3, PSMD13, KL, VWF, IL6ST, FGF9, FGA, PTPN11, FGF16, FGF19, FGFR1, PSME2, SPRED1, PSMA5, ERBB4, EGFR, SPTBN4, PSMD12,
CHURC1-FNTB, LAMTOR3, FGF3, PSPN, TGFA, DUSP4, IL2, NF1, PIK3CB, PTPN7, RASGRP1, SPTBN1, RANBP9, PSMD8, DAB2IP, PSMA8, PPP2R5C, SPTAN1, PSMC5, UBB, IL6R, MAPK12, PPP2R1A, PTPRA, PPP2R5A,
ERBB2, FGF17, PSMB2, ERBB3, FYN, KITLG, RCE1, ACTN2, PDGFRA, DUSP8, FN1, ZDHHC9, BRAF, BTC, LLGL1, IL2RA, DUSP5, DUSP7, GDNF, LYPLA1, PSMB6, GRIN2B, HRAS, PSMB11, PSMA2,
PSMA1, MPP2, RAP1B, IRS2, PPP5C, DUSP12, PSMD4, AREG, PSME1, PPP1CC, DUSP9, PTK2, FGF22, IRS1, GFRA1, FGF6, SRC, WDR83, RAP1A, PSME4, PSMA6, LAMTOR2, NEFL, UBC, CSF2,
FGF13, KIT, BCL2L1, RASA4, SHC1, FGG, RASGRP3, NCAM1, SPNS1, RASGRP4, EPGN, MAPK1, PPP2CA, GRB2, MRAS, ICMT, PSMC3, ITGB3, IL5RA, NRTN, PSMC4, PSMB5, GFRA2, PTPN3, PIK3R1,
PSMB10, RNASE3, JAK1, PSMA3, CAMK2D, RASAL3, GFRA4, PSMB3, FRS2, SHC3, PSMD10, FNTA, NRG2, ABHD17A, EGF, GFRA3, KSR1, IL3RA, ARRB2, IL6, ARTN, SPRED2, FLT3, RASAL1, ANGPT1,
SPTBN5, RASAL2, FGF10, PPP2R5E, FGF7, LRRC7, CDK1, PHB1, FRS3, DUSP10, PSMD14, RASA2, PSMD5, PSMB9, SHOC2, IL17RD, PPP2R5B, PSMF1, ABHD17C, EREG, ARHGAP9, RPS27A, PIK3CA, MAPK3, RASGRF1,
FGF4, FGF8, SPTB, DUSP2, FGFR2, PDE6D, FGFR4, ARL2, ABHD17B, FGB, MARK3, PSMC2, APBB1IP, CUL3, RET, DUSP6, UBA52, SYNGAP1, RASA3, RALGDS, PPP2CB, PIK3R2, CNKSR2, ITGA2B, CNKSR1,
JAK2, PSMD9, USP17L2, RNMT, ARRB1, DUSP16, KLB, PDGFB, IQGAP1, SPRED3, FGFR3, YWHAB, PSMB1, PDGFRB, CSF2RA, IL2RB, SEM1, DLG1, RGL3, GPRIN1, PRKCQ, PPP1CB, KBTBD7, MPP3, PPP2R1B,
NRG1, CAMK2B
